Transcription factor: TBX22 (T-box transcription factor 22)
Species: Homo sapiens
Database: ChEA3 tissue library, all tissues
Content: genes co-expressed with the factor in samples of this tissue

Co-expressed genes (300):
DNASE1L3, RFPL4A, RFPL4AL1, RP11-198M15.1, XCR1, CLEC9A, PRMT1P1, GALP, AC087350.1, TIGD2, HLA-DQA2, CPVL, BTF3P13, P4HA1, TUBB4BP7, AC011290.5, HNRNPA1P69, MYL6P3, ADORA3, PSMC1P7, ZNF880, NAPSB, BTLA, RIPPLY3, HLA-DPA1,
NME8, DCPH1, AC104978.1, SLC16A1, C1orf162, STK24P1, WNT8A, TARDBPP1, LDHA, SLC25A52, LSM3P3, RP5-1173I20.1, L1TD1, CTD-2518G19.1, HLA-DPB2, RPL29P24, CTD-2325A15.3, HSP90B3P, EEF1B2P7, HNRNPA1P65, C1orf54, CLCN3P1, RPS20P15, IFT70B, XXBAC-BPG181M17.5,
ESF1, KIF16B, DHX36, PATE1, RHEBP2, RP11-139K1.2, NFYB, RPL21P103, RPL35AP32, DDX10P1, RP11-181C21.4, RP11-548K23.11, RPS10P27, KNOP1, RP11-486M3.3, C14orf119, RP11-57G10.1, RP11-404O13.4, NR6A1, CTD-2014B16.2, KTN1, TRDMT1, AC138517.4, RP11-777F6.3, NMNAT1P3,
RP3-425P12.4, RP11-632K20.6, AK4, IMPA1P1, MORF4L1, TPTE2, RPS3AP34, HAUS6P2, FOXD3, ZIC3, SETP11, COX16, PABIR2, RAB41, TSPAN6, ZNF717, UBE2CP1, PTTG2, OTULINL, ANKRD18CP, NBPF17P, TNFRSF11A, PSMA2, RPS4XP19, TERF1,
ARPC3P5, CTD-2301A4.3, AC094019.4, FABP5P11, SUMO2P1, ALDH9A1, OSTCP8, RP11-507K12.1, RP11-522B15.6, RBBP4, ZMYM5, UCHL3, SLC25A5P4, ZNF841, HNRNPA1P64, MFHAS1, RP11-119H12.3, SNRPG, HNRNPH1, IGHEP2, RP11-516A11.1, RP11-320L11.2, NXPH2, RP11-549L6.2, TMTC3,
EIF1AX, RP11-707G14.8, BCAT1, OR52A1, RP11-1217F2.1, ZNF121, CDC123, RP11-640N20.6, RP11-106D4.3, AC097721.1, NAA15, C6orf132, VRTN, SDHDP2, RP11-40H20.5, HNRNPA1P29, ACAT2, EXOSC5, UCMA, ORC1, ORC3, EEF1E1, MRPS21P8, ANKRD36BP1, RBMX2P5,
PIGN, AC008522.1, RP11-65N13.6, PAPOLG, TXNDC9, SF3A3, C8orf74, USP46, G3BP1, CEP19, OR4F3, PAIP2B, RP11-317B17.3, CYCSP35, ARHGAP42, TCOF1, CCT8, ZNF391, PSMC1P2, RP11-685B14.1, PSMB5, MARCHF7, CNOT7, SNRPN, PSAT1,
FIRRM, CSTF1, USP44, KRT16P4, CRIPTO, CRIP3, PSMA3, AC133551.1, MYL12AP1, H2AZ1, PRPF40A, ILF2P1, CTPS2, DR1, ESCO1, ZFP42, NUP54, SMAD2, USP33, RP1-272E8.1, SET, LEFTY2, ZNF257, NPM1P23, MTCO1P15,
RPS26P8, ADAM20, TIMCC, RP11-130L8.3, RP11-365F18.3, SLC2A3, YWHABP2, ATP8A2P2, XRCC5, HELLS, NLRP3P1, RP1-145M24.1, ZNF443, NAA25, ZBTB44, TTC14, TOMM5, YBX1P2, NPM1P6, KAT7, RNASEH1, PDK1, C17orf75, HSPE1, CYP4X1,
FAM162A, VNN1, CTD-2116N17.1, MYL12BP1, RAP2C, PRDX3, TPTE2P4, CRIPTO3, SUMO2, PDILT, HSP90AA1, PTGES3, DNTTIP2, PRDX3P1, RP11-73M18.2, CTD-2083E4.5, RP11-157F20.1, CTC-232H10.1, TCP11X2, ZNF487, RPS10P16, LSM12, ATG3, AC139143.2, NUDCD1,
TAS2R46, SERBP1P6, RP11-255H23.2, HOXB1, SALL4, CCDC138, ZNF518A, PRPF39, PRDX4, PPAT, RPL36AP29, FAHD2CP, GPATCH4, NPM1P33, ACTG1P15, LARP7, ZMPSTE24, ZNF614, CAPN11, POU5F1B, EPHA1, RPL3P6, SERINC5, HLA-DQA1, MSH2,
POLR3G, SEMA6A, RP11-129B9.1, SRMP2, SPCS2, EMG1, DNAJC8, LHX5, CYP2A13, HLA-DPB1, RAD54B, DCP2, LSM5, TMEM97, ANO10, JARID2, TMEM126A, LRRCC1, CH17-264B6.4, GLRX3, GLRXP3, BAG4, SUCLA2, SLIRP, NOL8
